Paris polyphylla: curated Gene Ontology annotations
Source: UniProt-GOA
Evidence codes: IDA direct assay

alkaloid biosynthetic process (biological process, GO:0009821)
- CYP90B27 (Cholesterol 22-hydroxylase CYP90B27): involved in, IDA PMID:30268044

cholesterol metabolic process (biological process, GO:0008203)
- CYP90G4 (Cholesterol 16,22-dihydroxylase CYP90G4): involved in, IDA PMID:31324795
- CYP90B52 (Cholesterol 22-monohydroxylase CYP90B52): involved in, IDA PMID:31324795
- CYP94D109 (Cytochrome P450 CYP94D109): involved in, IDA PMID:31324795
- CYP90B27: involved in, IDA PMID:30268044
- CYP72A616 (Cytochrome P450 CYP72A616): involved in, IDA PMID:31324795
- CYP94D108 (Cytochrome P450 CYP94D108): involved in, IDA PMID:31324795

saponin biosynthetic process (biological process, GO:0016135)
- CYP90G4: involved in, IDA PMID:31324795
- CYP94D109: involved in, IDA PMID:31324795
- CYP90B27: involved in, IDA PMID:30268044
- CYP72A616: involved in, IDA PMID:31324795
- CYP94D108: involved in, IDA PMID:31324795

steroid biosynthetic process (biological process, GO:0006694)
- CYP90G4: involved in, IDA PMID:31324795
- CYP90B52: involved in, IDA PMID:31324795
- CYP94D109: involved in, IDA PMID:31324795
- CYP72A616: involved in, IDA PMID:31324795
- CYP94D108: involved in, IDA PMID:31324795

oxidoreductase activity, acting on paired donors, with incorporation or reduction of molecular oxygen (molecular function, GO:0016705)
- CYP90G4: enables, IDA PMID:31324795
- CYP90B52: enables, IDA PMID:31324795
- CYP94D109: enables, IDA PMID:31324795
- CYP90B27: enables, IDA PMID:30268044
- CYP72A616: enables, IDA PMID:31324795
- CYP94D108: enables, IDA PMID:31324795
